Organism: Candidozyma auris
Source: Gene Ontology annotations
Aspect: molecular function
Evidence codes: IEA electronic annotation

Genes annotated directly (1):
- CJI97_002817: enables, IEA

GO term: inositol-3-phosphate synthase activity
Catalysis of the reaction: D-glucose 6-phosphate = 1D-myo-inositol 3-phosphate. This reaction requires NAD, which dehydrogenates the CHOH group to CO at C-5 of the glucose 6-phosphate, making C-6 into an active methylene, able to condense with the aldehyde at C-1. Finally, the enzyme-bound NADH reconverts C-5 into the CHOH form.
Identifier: GO:0004512
Parent terms: is a intramolecular lyase activity
